skeletal muscle satellite cell differentiation
Mus musculus, Gene Ontology annotations

The process in which a relatively unspecialized cell acquires specialized features of a satellite cell.

Identifier: GO:0014816
Parent terms: is a skeletal muscle cell differentiation
Child terms with annotated genes: skeletal muscle satellite cell commitment (1)
Aspect: biological process
Evidence codes: IDA direct assay; IEA electronic annotation; IMP mutant phenotype; ISO sequence orthology

Genes annotated directly (9):
- Cdon (cell adhesion associated, oncogene regulated): acts upstream of or within, IMP (occurs in skeletal muscle tissue; results in acquisition of features of skeletal muscle satellite cell) PMID:15572127
- Klf5 (Kruppel-like transcription factor 5): acts upstream of or within, IMP PMID:27743478
- Megf10 (multiple EGF-like-domains 10): involved in, IMP PMID:18056409; IEA; ISO
- Mstn (myostatin): involved in, IMP PMID:26923583
- Mylk2 (myosin, light polypeptide kinase 2, skeletal muscle): involved in, IMP PMID:21556048
- Nfix (nuclear factor I/X): involved in, IMP PMID:26923583
- Pax7 (paired box 7): involved in, IDA PMID:34059674
- Selenon (selenoprotein N): acts upstream of or within, IMP (occurs in skeletal muscle tissue) PMID:21131290
- Snhg15 (small nucleolar RNA host gene 15): acts upstream of or within, IMP PMID:32483152
